Organism: Rattus norvegicus
Source: Alliance of Genome Resources disease annotations
Evidence codes: IEA electronic annotation

Associated genes (1):
- Spg7 (SPG7 matrix AAA peptidase subunit, paraplegin): implicated via orthology, IEA based on SPG7 (Hsa), Spg7 (Dme), Spg7 (Mmu)

Disease: hereditary spastic paraplegia 7
A hereditary spastic paraplegia that is characterized by slowly progressive onset, usually between 18-60 years of age, and generally more severe spasticity and has material basis in mutation in the SPG7 gene on chromosome 16q24.
Identifier: DOID:0110816
Synonyms: autosomal recessive spastic paraplegia 7; hereditary spastic paraplegia, paraplegin type; spastic paraplegia 7; spastic paraplegia type 7; SPG7
Parent terms: is a autosomal recessive disease; is a hereditary spastic paraplegia
